# ubiquitin-protein transferase inhibitor activity

Organism: Mus musculus
Source: Gene Ontology annotations
Aspect: molecular function
Evidence codes: IBA biological aspect of ancestor; IDA direct assay; IEA electronic annotation; ISO sequence orthology; ISS sequence or structural similarity

Binds to and stops, prevents or reduces the activity of a ubiquitin-protein transferase.

Genes annotated directly (4):
- Cdkn2a (cyclin dependent kinase inhibitor 2A): enables, IDA (part of positive regulation of DNA damage response, signal transduction by p53 class mediator) PMID:9878046
- Otub1 (OTU domain, ubiquitin aldehyde binding 1): enables, ISS; IEA; ISO
- Park7 (Parkinson disease (autosomal recessive, early onset) 7): enables, IEA; ISO; ISS (has input Vhl) PMID:24899725
- Glmn (glomulin, FKBP associated protein): enables, ISO; IBA; IEA

Further genes annotated to more specific terms (14):
Rpl5, Rpl37, Rps7, Limk1, Fbxo5, Fbxo43, Htra2, Bag5, Cd83, Rpl11, Rpl23, Rps15, Cdkn2b, Rps20

Identifier: GO:0055105
Parent terms: is a enzyme inhibitor activity; is a ubiquitin-protein transferase regulator activity
Child terms with annotated genes: ubiquitin ligase inhibitor activity (15)
